Organism: Homo sapiens
Source: DGIdb

Targets (5):
- VDR (vitamin D receptor): DTC
- MAPT (microtubule associated protein tau): DTC
- POLK (DNA polymerase kappa): DTC
- USP1 (ubiquitin specific peptidase 1): DTC
- HSD17B10 (hydroxysteroid 17-beta dehydrogenase 10): DTC

Compound: ETHACRIDINE LACTATE
